Organism: Candida tropicalis MYA-3404
Source: Gene Ontology annotations
Aspect: biological process
Evidence codes: IEA electronic annotation

Genes annotated directly: acts upstream of or within, IEA (17):
- CTRG_05688 (uncharacterized protein)
- GAR1 (H/ACA snoRNP pseudouridylase subunit)
- CTRG_00764 (rRNA-processing protein)
- POP4 (RNase P/RNase MRP complex subunit)
- SPB1 (27S pre-rRNA (guanosine2922-2'-O)-methyltransferase)
- DCR1 (ribonuclease III)
- CTRG_05878 (uncharacterized protein)
- UTP13 (Utp13p)
- SEN1 (putative DNA/RNA helicase)
- NOP1
- UTP21 (rRNA-processing protein)
- CTRG_00358 (uncharacterized protein)
- TSR1 (Tsr1p)
- DIM1 (putative dimethyladenosine transferase)
- CTRG_00381
- MPP10 (rRNA-processing protein)
- ERB1 (Erb1p)

Further genes annotated to more specific terms (1):
CTRG_01418

GO term: rRNA processing
Any process involved in the conversion of a primary ribosomal RNA (rRNA) transcript into one or more mature rRNA molecules.
Identifier: GO:0006364
Parent terms: is a RNA processing; is a rRNA metabolic process; part of ribosome biogenesis
Child terms with annotated genes: rRNA modification (2)
